CHLORHEXIDINE GLUCONATE
Homo sapiens, Harmonizome dataset DGIdb Drug Targets 2026

A D-gluconate adduct that has formula C34H54Cl2N10O14. (Chemical Entities of Biological Interest Ontology, CHEBI_28312)

Link: https://dgidb.org/results?searchType=drug&searchTerms=CHLORHEXIDINE GLUCONATE
Set type: drug
Association: protein-drug associations by data aggregation and curation
Measurement: association by data aggregation

Genes (19):
PLIN1, HKDC1, TAC1, MMP2, UBE2N, GBA1, MC4R, PAX8, RAD52, RORC, TARDBP, PPARD, HTT, USP1, ATXN2, IDH1, CYP2D6, EHMT2, AR
